# KDM5C (lysine demethylase 5C) (part 1 of 2)

Organism: Homo sapiens
Source: TFLink, small- and large-scale evidence

Targets (5489):
A1BG AAAS AACS AADAT AARD AARS2 AARSD1 AATF ABCA3 ABCA5 ABCA7 ABCB6 ABCB9 ABCC4 ABCD3 ABCD4 ABCE1 ABCF3 ABCG2 ABHD11 ABHD13 ABHD14A ABHD14A-ACY1 ABHD14B ABHD17B
ABHD2 ABHD3 ABHD5 ABHD6 ABL1 ABL2 ABLIM1 ABLIM2 ABR ABRACL ABTB1 ACAA1 ACACA ACACB ACAD10 ACAD11 ACAD8 ACAD9 ACADM ACADS ACADVL ACAP1 ACAP2 ACAP3 ACAT1
ACBD4 ACBD5 ACBD7 ACCS ACD ACER2 ACHE ACKR2 ACLY ACOT13 ACOT2 ACOT7 ACOX1 ACP1 ACSBG1 ACSF2 ACSF3 ACSL1 ACSL4 ACSS1 ACSS2 ACTN1 ACTN2 ACTR3C ACTR5
ACVR1B ACVRL1 ACY1 ACY3 ACYP2 ADA ADAM11 ADAM15 ADAM17 ADAM22 ADAMTS10 ADAMTSL5 ADARB1 ADAT1 ADAT2 ADCK2 ADCK5 ADCY3 ADCY4 ADCY6 ADCY7 ADCY9 ADD2 ADD3 ADGRB2
ADGRF3 ADGRG1 ADI1 ADIPOR2 ADISSP ADK ADM ADNP ADORA1 ADRM1 ADSL ADSS1 AEBP2 AEN AFDN AFF1 AFF4 AFMID AGAP3 AGBL5 AGFG2 AGGF1 AGK AGO3 AGPAT2
AGPAT3 AGPAT5 AGPS AGTRAP AHCTF1 AHCYL2 AHI1 AHNAK AHR AHSA2P AIDA AIF1L AIFM2 AIMP2 AJUBA AK1 AK2 AK4 AK5 AK7 AKAP1 AKAP10 AKAP11 AKAP7 AKAP8
AKNA AKR1A1 AKR1B1 AKR1D1 AKR1E2 AKR7A2 AKT1 AKT2 AKT3 AKTIP ALAS1 ALDH18A1 ALDH1A2 ALDH1B1 ALDH3A2 ALDH4A1 ALDH5A1 ALDH6A1 ALDH9A1 ALDOA ALG1 ALG10 ALG11 ALG13 ALG2
ALG5 ALG6 ALG8 ALKBH2 ALKBH5 ALPK2 ALPL ALX4 AMACR AMDHD1 AMIGO1 AMN1 AMOTL2 AMPD3 AMZ2 ANAPC1 ANAPC10 ANAPC13 ANAPC15 ANAPC2 ANAPC7 ANG ANGEL2 ANGPTL6 ANK1
ANKIB1 ANKLE1 ANKLE2 ANKMY1 ANKRD11 ANKRD12 ANKRD13A ANKRD13B ANKRD13C ANKRD13C-DT ANKRD13D ANKRD16 ANKRD18B ANKRD23 ANKRD26 ANKRD28 ANKRD31 ANKRD37 ANKRD39 ANKRD49 ANKRD52 ANKRD53 ANKRD54 ANKRD63 ANKRD65
ANKRD7 ANKS1B ANKZF1 ANLN ANO10 ANO6 ANO7 ANO8 ANP32B ANP32E ANTKMT ANXA11 ANXA2 ANXA2R ANXA4 ANXA6 AOPEP AP1AR AP1G1 AP1M2 AP1S1 AP2B1 AP2M1 AP3B1 AP3M2
AP3S1 AP4M1 AP5Z1 APAF1 APBA1 APBA2 APBB2 APBB3 APC APEH APH1A APH1B APLP1 APLP2 APMAP APPL1 APPL2 APRT APTX AQP11 AQR ARAP1 ARAP3 ARB2A AREG
ARF1 ARF4 ARF5 ARFGAP3 ARFIP2 ARFRP1 ARHGAP21 ARHGAP22 ARHGAP26 ARHGAP28 ARHGAP32 ARHGAP4 ARHGDIA ARHGEF1 ARHGEF10 ARHGEF10L ARHGEF11 ARHGEF12 ARHGEF16 ARHGEF17 ARHGEF19 ARHGEF2 ARHGEF3 ARHGEF39 ARHGEF7
ARID1A ARID1B ARID5A ARIH1 ARL1 ARL14EP ARL16 ARL2 ARL2-SNX15 ARL2BP ARL4A ARL5A ARL6 ARL6IP4 ARLN ARMC1 ARMC5 ARMC6 ARMC7 ARMC8 ARMC9 ARMCX5 ARNT2 ARPC1A ARPC1B
ARPC5 ARPC5L ARRDC1 ARRDC2 ARRDC3 ARSG ART5 ARV1 ARVCF ASAH1 ASAH2B ASB13 ASDURF ASF1B ASH1L ASH2L ASNS ASNSD1 ASPH ASPSCR1 ASRGL1 ASS1 ASTE1 ASTN2 ASXL1
ASXL2 ATAD2 ATAD3A ATAD3B ATE1 ATF1 ATF3 ATF4 ATF5 ATF7IP2 ATG10 ATG12 ATG13 ATG14 ATG16L2 ATG2B ATG9A ATIC ATL2 ATL3 ATP13A1 ATP1A1 ATP2A1 ATP2A2 ATP2B1
ATP2C1 ATP5F1A ATP5F1B ATP5F1E ATP5MC2 ATP5ME ATP5MF ATP5MF-PTCD1 ATP5MG ATP5PF ATP6AP1 ATP6V0A1 ATP6V0B ATP6V0E1 ATP6V0E2 ATP6V1A ATP6V1C1 ATP6V1D ATP6V1G1 ATP7A ATP7B ATP8A1 ATP9B ATPAF2 ATPSCKMT
ATR ATRN ATRNL1 ATXN10 ATXN2 ATXN2L ATXN7L1 AUH AUNIP AUP1 AURKB AVPI1 AXDND1 AXIN1 AXIN2 AZI2 AZIN1 AZIN2 B2M B3GALNT2 B3GAT3 B3GNT3 B3GNT4 B3GNT5 B4GALNT1
B4GALT1 B4GALT2 B4GALT3 B4GAT1 B9D1 BACH1 BAD BAG6 BAHCC1 BAIAP2 BAIAP2L2 BANF1 BANP BARD1 BATF2 BATF3 BAZ2B BBLN BBOF1 BBS10 BBS2 BBS4 BBS9 BCAP31 BCAR1
BCAR3 BCAS2 BCAT1 BCAT2 BCKDHA BCKDK BCL2 BCL2L1 BCL2L11 BCL2L13 BCL7B BCL7C BCL9 BCL9L BCR BEAN1 BEND3 BEND6 BEST3 BET1L BFAR BHLHE40 BHLHE41 BICD1 BICD2
BICDL1 BIK BIN1 BIRC3 BIRC5 BIRC6 BLCAP BLOC1S1 BLOC1S2 BLOC1S3 BLOC1S6 BLVRA BLVRB BMERB1 BMP1 BMP2K BMP8A BMP8B BMS1 BNIP3 BNIP3L BOD1L1 BOLA1 BORCS7 BORCS7-ASMT
BPGM BPHL BRAF BRAP BRCA1 BRCA2 BRD10 BRD2 BRI3BP BRK1 BRME1 BROX BRPF1 BRPF3 BRSK1 BRSK2 BRWD1 BSCL2 BSG BSN BTAF1 BTBD10 BTBD3 BTD BTG1
BTG3 BTNL9 BUB3 BUD13 C10orf143 C10orf71 C10orf90 C11orf24 C11orf68 C11orf71 C12orf57 C12orf76 C14orf39 C14orf93 C15orf40 C15orf61 C16orf54 C16orf95 C17orf100 C17orf58 C17orf67 C18orf32 C19orf25 C19orf38 C19orf53
C19orf73 C19orf81 C19orf84 C1orf159 C1orf174 C1orf198 C1orf216 C1orf226 C1orf35 C1orf50 C1orf53 C1orf56 C1orf74 C1QTNF1 C1QTNF2 C1QTNF6 C20orf204 C21orf58 C22orf39 C22orf46P C2CD2 C2CD3 C2CD4C C2CD5 C2orf42
C2orf68 C2orf76 C2orf81 C3orf52 C3orf62 C4orf33 C4orf36 C5orf24 C5orf63 C6orf62 C7orf25 C8orf33 C8orf44 C8orf48 C8orf58 C8orf82 C8orf88 C9 C9orf43 C9orf85 CA7 CABLES1 CABLES2 CABP1 CACNB3
CACUL1 CACYBP CAD CADM2 CADM4 CADPS2 CAGE1 CALD1 CALHM6 CALM1 CALM2 CALM3 CALR CALU CAMK2D CAMK2G CAMK2N1 CAMSAP1 CAMSAP2 CAMTA1 CAMTA2 CAND2 CANX CAPG CAPN1
CAPN10 CAPN11 CAPN12 CAPN15 CAPN7 CAPNS1 CAPRIN2 CAPZA1 CAPZA2 CARD10 CARD11 CARHSP1 CARMIL3 CARS1 CARS2 CASC3 CASKIN2 CASP2 CASP3 CASP8 CAST CASTOR1 CASZ1 CATSPERD CATSPERG
CAV1 CAV2 CAVIN3 CBARP CBFB CBLL1 CBLN1 CBR4 CBX1 CBX2 CBX4 CBX7 CC2D1A CC2D2B CCAR1 CCAR2 CCDC102A CCDC106 CCDC107 CCDC112 CCDC117 CCDC12 CCDC122 CCDC125 CCDC126
CCDC127 CCDC134 CCDC137 CCDC14 CCDC142 CCDC148 CCDC15 CCDC159 CCDC163 CCDC169 CCDC171 CCDC18 CCDC183 CCDC186 CCDC191 CCDC24 CCDC25 CCDC28A CCDC28B CCDC38 CCDC40 CCDC43 CCDC47 CCDC51 CCDC57
CCDC59 CCDC6 CCDC66 CCDC77 CCDC82 CCDC83 CCDC85C CCDC86 CCDC87 CCDC88A CCDC88B CCDC88C CCDC9 CCDC91 CCDC93 CCHCR1 CCKBR CCN1 CCNB1 CCNB2 CCND3 CCNDBP1 CCNE2 CCNF CCNG2
CCNI CCNJ CCNJL CCNL1 CCNL2 CCNO CCNT1 CCRL2 CCS CCT2 CCT3 CCT5 CCT6A CCZ1B CD101 CD22 CD247 CD274 CD2BP2 CD34 CD44 CD46 CD47 CD55 CD58
CD59 CD6 CD63 CD72 CD9 CD99L2 CDC16 CDC20 CDC23 CDC25B CDC27 CDC34 CDC37 CDC40 CDC42BPB CDC42EP3 CDC42EP4 CDC42SE1 CDC45 CDC50A CDC7 CDC73 CDCA2 CDCA4 CDCA7
CDCA7L CDCA8 CDHR2 CDHR3 CDIP1 CDK10 CDK13 CDK18 CDK20 CDK4 CDK5 CDK5R1 CDK5RAP2 CDK5RAP3 CDKL3 CDKN1A CDKN1C CDKN2AIP CDKN2C CDKN2D CDNF CDPF1 CDR2 CDYL2 CEBPG
CELF1 CELF4 CELF6 CELSR2 CELSR3 CENATAC CENPA CENPBD1P CENPC CENPH CENPM CENPS CENPS-CORT CENPT CENPU CENPX CEP104 CEP131 CEP170B CEP250 CEP295 CEP350 CEP43 CEP44 CEP57L1
CEP63 CEP68 CEP70 CEP83 CEP85 CEP85L CEP95 CERCAM CERS6 CERT1 CES2 CETN3 CFAP119 CFAP184 CFAP20 CFAP20DC CFAP210 CFAP298 CFAP298-TCP10L CFAP418 CFAP43 CFAP45 CFAP57 CFAP58 CFAP68
CFAP73 CFAP97 CFAP99 CFDP1 CFL1 CFTR CGB7 CHAC1 CHAD CHCHD1 CHCHD10 CHCHD2 CHCHD3 CHCHD4 CHCHD5 CHCHD6 CHCHD7 CHD1L CHDH CHEK1 CHFR CHKA CHLSN CHML CHMP1A
CHMP2A CHMP3 CHMP4C CHP1 CHRM3 CHRNA5 CHST10 CHST12 CHTF18 CIAO2B CIAO3 CIART CIB1 CIB2 CIC CIITA CILP2 CIMIP2C CIMIP6 CIPC CIRBP CISD1 CISD2 CISD3 CISH
CIT CITED2 CIZ1 CKAP5 CKB CKLF CKLF-CMTM1 CLBA1 CLCC1 CLCN6 CLCN7 CLDN12 CLDN6 CLDND2 CLHC1 CLIC1 CLIC4 CLIP1 CLK1 CLK2 CLK3 CLN5 CLN6 CLPB CLPP
CLPTM1L CLSPN CLSTN3 CLTA CLTB CLTC CLTCL1 CLUH CLYBL CMBL CMIP CMPK2 CMSS1 CMTM3 CMTM4 CMTM7 CMTR2 CNGB1 CNIH3 CNKSR2 CNN1 CNNM2 CNNM4 CNOT1 CNOT10
CNOT11 CNOT12 CNOT3 CNOT4 CNOT6 CNOT8 CNOT9 CNPY2 CNTD1 CNTLN CNTN2 CNTNAP2 CNTRL CNTROB COA3 COA4 COA7 COASY COG2 COG5 COG6 COIL COL16A1 COL6A1 COL7A1
COL9A2 COLEC11 COMMD10 COMMD3 COMMD3-BMI1 COMMD4 COMMD5 COMMD6 COMMD8 COMT COMTD1 COPB2 COPG2 COPS3 COPS5 COPS6 COPS7A COQ10B COQ5 COQ7 COQ8A COQ8B CORO7 CORO7-PAM16 COTL1
COX10 COX14 COX15 COX18 COX19 COX20 COX4I1 COX5B COX6B1 COX6C CP CPAMD8 CPAP CPD CPEB1 CPM CPNE1 CPNE2 CPNE3 CPNE5 CPNE7 CPQ CPSF1 CPSF4 CPSF6
CPT1A CPT1C CPT2 CPTP CPVL CR1L CRABP2 CRACD CRAMP1 CRCP CREB1 CREB3L2 CREB3L4 CREBZF CRELD1 CREM CRIPAK CRIPT CRISPLD1 CRK CRKL CRLF3 CRTAP CRYBG2 CRYBG3
CRYL1 CS CSE1L CSGALNACT2 CSK CSNK1D CSNK2A2 CSPG5 CSPP1 CSRNP2 CSRP1 CSTF2 CSTF2T CSTF3 CTBP1 CTBS CTCF CTCFL CTDSP1 CTDSPL CTF1 CTHRC1 CTNNB1 CTPS1 CTSA
CTSB CTSC CTSD CTSF CTSH CTTN CTU1 CUEDC1 CUL1 CUL4A CUL5 CUTA CUX1 CWC25 CXCL16 CXCL2 CXXC4 CYB561 CYB561A3 CYB561D2 CYB5B CYBA CYBRD1 CYC1 CYP1A1
CYP2D7 CYP2E1 CYP2J2 CYP2R1 CYP4F8 CYP4V2 CYP51A1 CYREN CYRIB CYSRT1 CYTH1 CYTH3 CYTL1 DAB2 DALRD3 DAP DAPK1 DAW1 DAXX DAZAP1 DAZAP2 DBI DBNL DBP DCAF10
DCAF11 DCAF12 DCAF13 DCAF17 DCAF4 DCAF7 DCBLD2 DCHS2 DCK DCLRE1A DCLRE1B DCLRE1C DCP1B DCP2 DCPS DCTD DCTN4 DCTN5 DCTPP1 DCUN1D2 DCUN1D4 DCUN1D5 DDAH2 DDB1 DDIAS
DDX1 DDX11 DDX19A DDX19B DDX21 DDX31 DDX39A DDX3X DDX42 DDX46 DDX5 DDX50 DDX55 DDX56 DEAF1 DECR1 DECR2 DEDD2 DEGS1 DELE1 DENND1A DENND1B DENND4C DENND6A DENND6B
DENR DEPDC1B DEPDC5 DEPDC7 DERA DERL2 DERL3 DET1 DFFA DFFB DGAT1 DGAT2 DGCR2 DGCR8 DGKA DGKE DGKQ DGLUCY DGUOK DHCR24 DHCR7 DHDDS DHDH DHFR2 DHPS
DHRS12 DHRS13 DHRS7B DHTKD1 DHX16 DHX29 DHX35 DHX37 DHX40 DIABLO DIMT1 DIP2A DIPK1A DIPK1B DIPK2A DIRAS1 DIS3L DIS3L2 DISP2 DIXDC1 DLAT DLC1 DLD DLG5 DLGAP4
DLL1 DLST DLX2 DLX6 DMAC2L DMGDH DMRT2 DMRTA1 DMXL2 DNA2 DNAAF19 DNAAF4 DNAAF5 DNAAF6 DNAH14 DNAH2 DNAH3 DNAH7 DNAJA1 DNAJA2 DNAJB1 DNAJB12 DNAJB14 DNAJB5 DNAJB9
DNAJC10 DNAJC11 DNAJC12 DNAJC2 DNAJC27 DNAJC28 DNAJC3 DNAJC5B DNAL1 DNLZ DNM1 DNMBP DNPH1 DOC2A DOCK1 DOCK11 DOCK3 DOCK7 DOCK8 DOCK9 DOHH DOK1 DOK4 DOK6 DOLPP1
DONSON DOP1A DPF2 DPH5 DPH7 DPP3 DPP7 DPP9 DPY19L4 DPYSL3 DR1 DRAM1 DRAP1 DRC4 DRC9 DRG2 DSCAML1 DSCC1 DSEL DSN1 DST DSTYK DTL DTNB DTNBP1
DTWD1 DTX3 DTX3L DTX4 DTYMK DUS1L DUS3L DUS4L DUSP1 DUSP10 DUSP13B DUSP14 DUSP19 DUSP23 DUSP28 DUSP3 DUSP5 DUSP6 DUT DVL1 DVL2 DXO DYM DYNC1LI1 DYNC2I2
DYNC2LI1 DYNLL1 DYNLRB2 DYNLT2 DYNLT2B DYRK1A DYRK3 DYRK4 DZANK1 DZIP1 DZIP1L E2F2 E2F3 E2F4 E2F5 E2F6 E2F7 EAF2 EARS2 EBAG9 EBF2 EBF4 EBNA1BP2 EBPL ECE1
ECH1 ECHDC1 ECHDC2 ECHDC3 EDC4 EDEM1 EDEM2 EDEM3 EDIL3 EDRF1 EEA1 EEF1AKMT2 EEF1AKMT3 EEF1B2 EEF1D EEF1G EEF2K EEFSEC EEIG1 EFCAB12 EFCAB13 EFCAB6 EFCAB7 EFEMP2 EFHC1
EFHD1 EFNA1 EFNA4 EFNA5 EFNB2 EFTUD2 EGFL7 EGLN3 EHD1 EHD4 EHMT1 EHMT2 EI24 EID1 EIF1AD EIF2AK1 EIF2AK2 EIF2AK4 EIF2B3 EIF2B4 EIF2B5 EIF3A EIF3B EIF3J EIF3K
EIF3L EIF3M EIF4A2 EIF4B EIF4EBP3 EIF4ENIF1 EIF4G1 EIF4G2 EIF4G3 EIF4H EIF5 EIF5A2 EIF5B EIPR1 ELAVL2 ELAVL3 ELF2 ELF4 ELL3 ELMOD3 ELOVL1 ELOVL2 ELOVL3 ELOVL5 ELOVL6
ELP3 ELP6 EMC1 EMC10 EMC2 EMC7 EMC8 EMD EME1 EME2 EMILIN2 EML6 EMP2 EMP3 EN2 ENDOV ENKUR ENO1 ENO3 ENOPH1 ENPP1 ENTPD4 ENTPD6 ENTR1 ENY2
EOGT EP400 EP400P1 EPAS1 EPB41 EPB41L5 EPCAM EPHA3 EPHA6 EPHB2 EPHX2 EPM2A EPM2AIP1 EPOR EPS15L1 EPS8 EPS8L1 ERAL1 ERBB3 ERC1 ERCC1 ERCC5 ERCC6 ERCC8 ERGIC3
ERI2 ERLIN1 ERMARD ERN1 ERO1B ERP29 ERRFI1 ESAM ESD ESF1 ESPL1 ESR2 ESRRA ESYT2 ESYT3 ETFA ETFB ETFRF1 ETHE1 ETNK1 ETNPPL ETS1 ETS2 ETV2 ETV3
ETV6 EVA1A EVI5 EWSR1 EXD1 EXD2 EXO5 EXOC3 EXOC3L2 EXOC7 EXOC8 EXOG EXOSC2 EXOSC4 EXOSC5 EXOSC8 EXOSC9 EZH1 EZH2 EZR F11R F12 F2R FA2H FAABTP
FAAP100 FAAP20 FAAP24 FABP5 FADS1 FADS2 FAF1 FAF2 FAHD1 FAIM FAM110A FAM111A FAM111B FAM114A2 FAM117B FAM120B FAM124A FAM131A FAM131B FAM13A FAM149A FAM151B FAM161A FAM162A FAM174B
FAM174C FAM177A1 FAM184A FAM187A FAM193B FAM216A FAM217B FAM222B FAM227B FAM228B FAM234A FAM241B FAM24B FAM3C FAM43A FAM47E FAM53A FAM76A FAM78A FAM78B FAM81A FAM8A1 FAM90A1 FAN1 FANCA
FANCC FANCD2 FANCG FANCI FANCL FANK1 FAR1 FARP1 FASN FASTK FASTKD2 FASTKD5 FAT1 FBF1 FBH1 FBL FBN1 FBRS FBXL12 FBXL16 FBXL17 FBXL20 FBXL3 FBXL5 FBXO15
FBXO2 FBXO21 FBXO22 FBXO3 FBXO30 FBXO31 FBXO36 FBXO38 FBXO4 FBXO41 FBXO42 FBXO43 FBXO44 FBXO45 FBXO5 FBXO8 FBXW4 FBXW8 FBXW9 FCAMR FCER1G FCGRT FCHO1 FCHSD2 FDXR
FEN1 FERMT2 FERRY3 FEZ2 FGD4 FGD6 FGF12 FGF22 FGF5 FGF9 FGFR1 FGFR4 FHIP1A FHIP1B FHL2 FIBCD1 FICD FIGNL1 FIP1L1 FIRRM FIZ1 FJX1 FKBP15 FKBP4 FKBP7
FLAD1 FLII FLOT1 FLRT3 FLVCR1 FLYWCH2 FMC1 FMN1 FMNL3 FMO5 FMR1 FNBP1 FNBP4 FNIP1 FNIP2 FNTA FOSB FOSL2 FOXA1 FOXA3 FOXC1 FOXD1 FOXD3 FOXJ1 FOXJ3
FOXK1 FOXK2 FOXL1 FOXL2NB FOXM1 FOXN2 FOXO3 FOXO4 FOXO6 FOXP2 FOXP4 FOXQ1 FOXRED2 FPGS FRAT1 FRAT2 FRG1 FRMD3 FRMD4B FRMD5 FRMD8 FSD1 FSD1L FSIP1 FST
FTCDNL1 FTH1 FTL FTO FTSJ1 FUCA1 FUCA2 FUOM FUT1 FUT4 FUT8 FUZ FYCO1 FYTTD1 FZD2 FZD3 FZD6 FZD7 FZR1 G2E3 G3BP1 G3BP2 G6PC3 GAA GAB1
GABARAP GABBR1 GABBR2 GABPA GABPB1 GABPB2 GAD1 GAK GALC GALK1 GALK2 GALNT1 GALNT10 GALNT11 GALNT13 GALNT14 GALNT2 GALNT5 GALNT6 GALNT7 GALNTL6 GALT GANAB GANC GAPVD1
GAR1 GAREM1 GAREM2 GARIN5A GARNL3 GARS1 GART GAS2 GASK1B GATA5 GATAD2A GATD1 GATM GBA1 GBX2 GCA GCC1 GCDH GCFC2 GCHFR GCK GCN1 GDAP1 GDF15 GDF5
GDF9 GDI2 GDNF GDPD5 GEMIN6 GEMIN7 GET1 GET4 GFER GFI1B GFPT1 GFPT2 GFUS GFY GGA1 GGA2 GGACT GGCT GGCX GGNBP2 GGT7 GHDC GID8 GIMAP2 GIMAP4
GINM1 GINS1 GINS2 GINS3 GIPR GIT1 GLCCI1 GLE1 GLG1 GLIPR2 GLMP GLO1 GLRX2 GLS2 GLUD1 GLUL GMDS GMEB2 GMNN GMPPA GMPPB GNA13 GNAS GNAZ GNB1
GNB1L GNB2 GNB4 GNB5 GNE GNG4 GNL1 GNL3 GNL3L GNPAT GNPDA1 GNPDA2 GOLGA1 GOLGA3 GOLGA4 GOLGA5 GOLGA8A GOLGA8B GOLIM4 GOLPH3 GOLT1B GOPC GORAB GOSR2 GOT1
GP2 GPALPP1 GPAT3 GPAT4 GPATCH1 GPATCH11 GPATCH4 GPATCH8 GPBP1 GPBP1L1 GPC2 GPD1L GPD2 GPHN GPI GPLD1 GPN2 GPN3 GPR108 GPR135 GPR137 GPR155 GPR156 GPR157 GPR162
GPR176 GPR180 GPR19 GPR37 GPR39 GPRC5A GPRC5C GPRIN1 GPS2 GPT2 GPX1 GPX4 GRAMD1B GRAMD4 GRB2 GRHPR GRIA4 GRIN1 GRK4 GRK5 GRK6 GRM3 GRM8 GRN GRPEL1
GRWD1 GSAP GSDMD GSPT1 GSR GSTK1 GSTM3 GSTM4 GSTP1 GTF2A1 GTF2B GTF2E1 GTF2F1 GTF2F2 GTF2H1 GTF2H5 GTF3A GTF3C3 GTF3C4 GTF3C5 GTF3C6 GTPBP1 GTPBP2 GTPBP3 GTPBP4
GTPBP8 GTSE1 GUCD1 GUSB GVQW3 GXYLT1 GZF1 H2AC11 H2AC25 H2AZ2 H2BC15 H2BC21 H2BC26 H3-3A H3C1 H4C1 H6PD HABP4 HACD3 HACL1 HADH HAGH HAPLN3 HARBI1 HARS1
HARS2 HAS3 HAUS2 HAUS4 HAUS5 HAUS7 HAUS8 HBP1 HCN2 HCN3 HDAC1 HDAC11 HDAC2 HDAC3 HDAC4 HDAC7 HDGFL2 HDHD3 HDHD5 HEATR1 HEATR4 HEBP1 HEBP2 HECTD1 HECTD2
HECTD4 HECW1 HEMGN HEMK2 HERC1 HERC3 HERC4 HERC5 HERPUD1 HERPUD2 HES1 HES2 HES4 HESX1 HEXA HEXIM1 HEXIM2 HEY1 HEY2 HGH1 HGS HGSNAT HHAT HIBADH HIBCH
HID1 HIGD1A HIGD2A HILPDA HINFP HINT1 HIPK2 HIPK3 HIRA HIRIP3 HIVEP1 HIVEP2 HIVEP3 HK1 HLA-DMA HLCS HLF HLTF HLX HM13 HMBS HMCES HMG20A HMGA1 HMGB1
HMGB2 HMGN1 HMGN3 HMGXB3 HMMR HMOX2 HNF4G HNRNPA0 HNRNPA3 HNRNPAB HNRNPDL HNRNPF HNRNPH1 HNRNPH3 HNRNPL HNRNPLL HNRNPR HNRNPU HNRNPUL1 HNRNPUL2 HNRNPUL2-BSCL2 HOMER1 HOMER2 HOMER3 HOXA4
HOXB3 HOXB6 HOXC9 HOXD1 HOXD8 HOXD9 HPCA HPS5 HPSE HRAS HS1BP3 HSD11B1 HSD11B1L HSD17B6 HSDL2 HSF2BP HSF4 HSP90B1 HSPA12A HSPA4L HSPA6 HSPA8 HSPA9 HSPB1 HSPB6
HSPBAP1 HSPG2 HSPH1 HTATIP2 HTR3A HTT HVCN1 HYAL2 HYAL3 HYKK HYLS1 HYPK IARS1 IBA57 ICA1 ICAM1 ICAM3 ICAM5 ICE1 ICE2 IDE IDH2 IDH3B IDH3G IDI1
IDUA IER2 IER3 IER5 IFI16 IFI27 IFI35 IFNAR2 IFNGR1 IFRD1 IFRD2 IFT140 IFT172 IFT46 IFT56 IFT81 IFT88 IGF1R IGF2BP2 IGF2BP3 IGFLR1 IGHMBP2 IGSF8 IGSF9 IKBKG
IKZF3 IL10RA IL10RB IL13RA1 IL15RA IL17RA IL23A IL4I1 IL4R IL5 IL5RA IL6R IL6ST IL7R ILDR2 ILKAP IMMP2L IMPA2 IMPDH1 IMPDH2 INAVA INF2 ING5 INKA1 INKA2
INO80 INO80B INO80B-WBP1 INO80E INPP1 INPP5A INPP5F INSIG1 INSM2 INTS14 INTS3 INTS4 INTS6 INTS7 INTS8 IP6K1 IPMK IPO11 IPO13 IPO5 IPPK IQANK1 IQCB1 IQCK IQGAP2
IRAK1BP1 IRAK4 IREB2 IRF1 IRF2BP2 IRX5 ISCA1 ISG15 ISL2 ISLR2 ISM2 ISOC1 ISOC2 IST1 ITFG2 ITGA11 ITGA2B ITGA7 ITGAV ITGB1 ITGB2 ITGB3BP ITGB5 ITGB8 ITPA
ITPKA ITPKB ITPKC ITPR2 ITPR3 ITPRID2 ITPRIP ITSN2 IVNS1ABP IZUMO4 JADE2 JAGN1 JAK2 JAK3 JCAD JKAMP JMJD1C JMJD4 JMJD6 JMJD8 JMY JOSD1 JPH1 JRK JRKL
JUNB JUND KANK1 KANK3 KANSL3 KANTR KARS1 KAT2B KAT5 KAT6B KATNA1 KATNAL1 KATNB1 KAZALD1 KCNAB2 KCNC3 KCNC4 KCND2 KCNG1 KCNH1 KCNK5 KCNQ4 KCP KCTD1 KCTD11
KCTD13 KCTD14 KCTD15 KCTD5 KCTD9 KDELR1 KDF1 KDM2B KDM3A KDM4C KDM5A KDM5B KDM5C KDM7A KDM8 KEAP1 KEL KHDC1 KHDRBS1 KHK KHSRP KIAA0040 KIAA0232 KIAA0825 KIAA1191
KIAA1586 KIAA1958 KICS2 KIF14 KIF16B KIF17 KIF18B KIF1B KIF20B KIF21A KIF21B KIF22 KIF23 KIF26B KIF2A KIF2C KIF3A KIF5B KIFC1 KIFC3 KIRREL3 KISS1R KLC1 KLC2 KLC4
KLF1 KLF11 KLF14 KLF16 KLF4 KLF7 KLHDC1 KLHDC2 KLHDC8B KLHL12 KLHL17 KLHL21 KLHL22 KLHL24 KLHL32 KLHL36 KLHL42 KLLN KLRG1 KLRG2 KMT2A KMT2C KMT2D KMT5B KNL1
KNOP1 KPNA1 KPNA2 KPNA3 KPNA4 KPNA5 KPNB1 KRABD3 KRCC1 KREMEN2 KRIT1 KRR1 KRTAP19-8 KRTAP2-3 KRTAP2-4 KRTCAP2 KTN1 KXD1 KYAT3 L2HGDH L3HYPDH L3MBTL1 L3MBTL3 LACC1 LACTB
LACTB2 LAGE3 LAMA2 LAMA3 LAMB1 LAMB3 LAMP1 LAMTOR1 LAMTOR4 LAMTOR5 LANCL2 LAP3 LARGE2 LARP1 LARP1B LARS1 LAT2 LATS1 LBR LCA5L LCLAT1 LCMT1 LCMT2 LDAH LDHA
LDHB LDHC LEF1 LEKR1 LEMD1 LEMD3 LENG8 LEPROTL1 LETM1 LETM2 LETMD1 LGALS1 LGALS8 LHFPL2 LHX6 LIAT1 LIG4 LIMA1 LIMD1 LIMD2 LIMS1 LIN37 LIN52 LIN54 LIN7B
LIN7C LIN9 LINGO1 LIPA LIPE LIPG LIPT1 LMBR1 LMCD1 LMF1 LMNA LMNB1 LMNB2 LMNTD2 LMO2 LNP1 LONP1 LONP2 LONRF3 LOXL3 LPCAT1 LPCAT4 LPIN1 LPP LPXN
LRAT LRATD2 LRBA LRGUK LRIG2 LRP1 LRP12 LRP2BP LRP3 LRP5 LRP6 LRPPRC LRR1 LRRC14 LRRC20 LRRC27 LRRC34 LRRC45 LRRC47 LRRC4C LRRC56 LRRC57 LRRC59 LRRC61 LRRC7
LRRC75A LRRC8B LRRC8C LRRC8D LRRCC1 LRRIQ1 LRRK2 LRSAM1 LSAMP LSM14A LSM14B LSM2 LSM4 LSM5 LSP1 LSS LTAP1 LTBP1 LTBP2 LTBP3 LTBP4 LTBR LTV1 LUC7L LUC7L2
LUC7L3 LURAP1 LUZP1 LY6E LY75 LYPD5 LYRM2 LYRM9 LYSMD4 LYST LZTFL1 LZTR1 LZTS1 LZTS3 M6PR MACF1 MACIR MACO1 MACROD1 MACROH2A1 MAD1L1 MAD2L1BP MAD2L2 MADCAM1 MADD
MAF1 MAFA MAG MAGI1 MAGOH MAJIN MAML3 MAN1A2 MAN1B1 MAN1C1 MANBA MANBAL MANEAL MANF MAP1A MAP1B MAP1LC3A MAP1LC3B MAP2K2 MAP2K3 MAP2K7 MAP3K1 MAP3K10 MAP3K12 MAP3K19
MAP3K2 MAP3K4 MAP3K6 MAP4 MAP4K1 MAP4K4 MAP7 MAPDA MAPK1 MAPK12 MAPK13 MAPK15 MAPK3 MAPK6 MAPK8 MAPK8IP3 MAPK9 MAPKAPK3 MAPKBP1 MAPRE1 MAPT MARCHF6 MARCHF8 MARCHF9 MARK4
MARS2 MARVELD1 MAST2 MAST3 MAST4 MAT2A MATN1 MAVS MAZ MBD3 MBD3L1 MBD4 MBD5 MBLAC1 MBLAC2 MBNL1 MBNL3 MBOAT1 MBOAT2 MBOAT7 MBTD1 MBTPS1 MC1R MCC MCCC1
MCEE MCFD2 MCIDAS MCL1 MCM2 MCM3AP MCM4 MCM7 MCM9 MCMBP MCOLN1 MCRIP1 MCRIP2 MCTP2 MCUB MDGA1 MDH1 MDH1B MDM2 MDM4 MDN1 ME3 MEAF6 MEAK7 MECP2
MECR MED1 MED10 MED13L MED15 MED21 MED31 MEF2A MEF2B MEF2C MEF2D MEGF11 MEIOB MEIS2 MELTF MEMO1 MEPCE MESP1 MEST MET METAP1D METRN METTL1 METTL13 METTL15
METTL17 METTL18 METTL21A METTL25 METTL26 METTL2B METTL4 METTL8 MEX3A MEX3C MEX3D MFAP1 MFAP3 MFAP3L MFF MFGE8 MFN1 MFN2 MFSD1 MFSD12 MFSD2A MGA MGAT1 MGAT4B MGAT5B
MGLL MGME1 MGMT MGRN1 MGST3 MIA2 MIA3 MIB2 MICAL2 MICAL3 MICB MICOS13 MICU3 MID1IP1 MIDN MIER2 MIER3 MIF MIF4GD MIP MIPOL1 MIR9-1HG MIS12 MIS18A MIS18BP1
MISFA MITD1 MIX23 MKLN1 MKNK1 MKNK2 MKRN1 MKS1 MLF1 MLH1 MLH3 MLKL MLLT6 MLNR MLX MLXIP MMAA MMACHC MMD MMP11 MMP15 MMP25 MND1 MNS1 MOB1B
MOB3A MOB3C MOB4 MOCS2 MOGS MON1A MON2 MORC2 MORC3 MORF4L2 MPDU1 MPHOSPH10 MPHOSPH6 MPHOSPH9 MPI MPLKIP MPND MPP2 MPP3 MPZL1 MR1 MREG MRFAP1 MRGBP MRI1
MROH1 MROH6 MRPL12 MRPL15 MRPL17 MRPL2 MRPL21 MRPL22 MRPL24 MRPL27 MRPL28 MRPL3 MRPL30 MRPL33 MRPL36 MRPL4 MRPL40 MRPL43 MRPL45 MRPL53 MRPL58 MRPS10 MRPS15 MRPS18B MRPS2
MRPS21 MRPS23 MRPS27 MRPS30 MRPS33 MRPS34 MRPS35 MRPS6 MRRF MRTO4 MSANTD3 MSH2 MSH5 MSH6 MSL2 MSMO1 MSRB1 MSTO1 MT1X MTA2 MTA3 MTCH1 MTCH2 MTCL2 MTERF1
